SIK2 (salt inducible kinase 2)
Homo sapiens, KEA3, mentha library

Content: binding partners from mentha

Interacting proteins (39):
ACACA APP BAG2 CEP250 CETN3 CRTC2 CSNK1A1 EGLN3 EMD FBXW11 FUS GABARAPL2 HDAC5 HSPA2 HSPA4 HSPB1 IL13RA2 IL17RA PIK3R1 PPP2CA PPP2R1A PPP2R1B PPP2R2A PPP2R2B PPP2R2C
PRKAA1 PROZ SHROOM3 SIK1 SLC25A1 SLC25A13 TRIM28 TUBA4A TULP2 VCP XPO1 YWHAE YWHAQ YWHAZ
